Capsicum annuum var. annuum: curated Gene Ontology annotations
Source: UniProt-GOA
Evidence codes: ISS sequence or structural similarity; NAS non-traceable author statement

cytoplasm (cellular component, GO:0005737)
- P86071 (Transaldolase): located in, ISS
- P83527 (Ferredoxin): located in, NAS PMID:12777051

mitochondrial matrix (cellular component, GO:0005759)
- P86074 (Malate dehydrogenase, mitochondrial): located in, ISS

vacuole (cellular component, GO:0005773)
- P86080 (Glucan endo-1,3-beta-glucosidase, basic vacuolar isoform): located in, ISS

L-malate dehydrogenase (NAD+) activity (molecular function, GO:0030060)
- P86074: enables, ISS

endochitinase activity (molecular function, GO:0008843)
- P86078 (Endochitinase 1): enables, ISS
- P86079 (Endochitinase 2): enables, ISS

glucan endo-1,3-beta-D-glucosidase activity (molecular function, GO:0042973)
- P86080: enables, ISS

pectinesterase activity (molecular function, GO:0030599)
- P86075 (Pectinesterase): enables, ISS

transaldolase activity (molecular function, GO:0004801)
- P86071: enables, ISS
